# ribbon synapse

Organism: Homo sapiens
Source: miEAA, miRPathDB GO Cellular component mature

microRNAs (1):
hsa-let-7b-5p
